Conus kinoshitai: curated Gene Ontology annotations
Source: UniProt-GOA
Evidence codes: ISS sequence or structural similarity

extracellular region (cellular component, GO:0005576)
- A0A3S9V8L7 (Con-Ins K1): located in, ISS
- A0A3S9V8K6 (Con-Ins K2): located in, ISS
